Relations of Homo sapiens RNF6 in MSigDB transcription factor motif sets, through Pathway Commons

RNF6 has its expression controlled by ETV7; FOXN1.